Organism: Xenopus tropicalis
Source: Gene Ontology annotations
Aspect: molecular function
Evidence codes: IBA biological aspect of ancestor

Genes annotated directly (3):
- spg21 (SPG21, maspardin): enables, IBA
- cd22 (CD22 molecule): enables, IBA
- il16 (interleukin 16): enables, IBA

GO term: CD4 receptor binding
Binding to a CD4, a receptor found on the surface of T cells, monocytes and macrophages.
Identifier: GO:0042609
Parent terms: is a signaling receptor binding
